ANO6
Homo sapiens, Enrichr library BioPlex 2017

Set type: proteins that physically interact with the named protein or belong to its complex
Resource: http://bioplex.hms.harvard.edu/

Genes (22):
ADGRG5, ANAPC1, ANAPC4, ANAPC5, CDC16, CDC23, CDC26, CDC27, DLK1, ENTREP1, GPR21, LEMD2, LGALS8, LGALS9C, LMAN2L, LRRC8B, MIA2, MIA3, PREB, SLC51A, UPK1A, ZNRF4
